Relations of Homo sapiens KRT83 in MSigDB transcription factor motif sets, through Pathway Commons

KRT83 has its expression controlled by LEF1; MAZ; NF1; POU3F2; ZEB1.